Organism: Homo sapiens
Source: Harmonizome dataset DisGeNET Gene-Disease Associations
Set type: disease
Association: gene-disease associations curated from genetic association studies
Measurement: genetic association by data aggregation from genome-wide association and other genetic association studies

Genes (24):
- ACE (angiotensin I converting enzyme)
- BCL10 (BCL10 immune signaling adaptor)
- BIRC3 (baculoviral IAP repeat containing 3)
- BLTP1 (bridge-like lipid transfer protein family member 1)
- CCL5 (C-C motif chemokine ligand 5)
- CFH (complement factor H)
- FOXP1 (forkhead box P1)
- HLA-A (major histocompatibility complex, class I, A)
- HLA-B (major histocompatibility complex, class I, B)
- HLA-DQA1 (major histocompatibility complex, class II, DQ alpha 1)
- HLA-DRA (major histocompatibility complex, class II, DR alpha)
- HLA-DRB1 (major histocompatibility complex, class II, DR beta 1)
- ICAM1 (intercellular adhesion molecule 1)
- IGH (immunoglobulin heavy locus)
- IL10 (interleukin 10)
- IL17D (interleukin 17D)
- IL27 (interleukin 27)
- MALT1 (MALT1 paracaspase)
- NOD2 (nucleotide binding oligomerization domain containing 2)
- PROC (protein C, inactivator of coagulation factors Va and VIIIa)
- RBM45 (RNA binding motif protein 45)
- RBP3 (retinol binding protein 3)
- STAT3 (signal transducer and activator of transcription 3)
- TNF (tumor necrosis factor)

Set: Uveitis, Posterior
Link: https://www.disgenet.org/browser/0/1/0/C0042167
